NDE1 (Saccharomyces cerevisiae): relations recorded in curated interaction databases

NDE1 interacts with CCR4 (BioGRID) [PMID 29158339]; COX4 (BioGRID) [PMID 23864706]; DSN1 (BioGRID) [PMID 21107429]; MIC10 (BioGRID) [PMID 21987634]; MIC12 (BioGRID) [PMID 21987634]; MPC2 (IntAct/BioGRID) [PMID 22628558]; NOP9 (IntAct) [PMID 14690591]; RPN1 (BioGRID) [PMID 18757749]; SSA1 (IntAct) [PMID 19536198]; SSA2 (IntAct) [PMID 16429126].